Dual-localized aminoacyl-trna synthetases (AARS-DL)
Drosophila melanogaster, FlyBase gene groups

Identifier: FBgg0000392
Parent terms: subgroup of Aminoacyl-trna synthetases (AARS)

Members (4):
- GlyRS (Glycyl-tRNA synthetase)
- HisRS (Histidyl-tRNA synthetase)
- LysRS (Lysyl-tRNA synthetase)
- ThrRS (Threonyl-tRNA synthetase)
